Disease: X-linked parkinsonism-spasticity syndrome
Species: Drosophila melanogaster
Database: Alliance of Genome Resources disease annotations
Description: A movement disease characterized by slowly progressive development of parkinsonian features and variably penetrant spasticity that has material basis in hemizygous mutation in the ATP6AP2 gene on chromosome Xp11.4.
Identifier: DOID:0112105
Synonyms: X-linked parkinsonism with spasticity; XPDS
Parent terms: is a X-linked recessive disease; is a Parkinsonism
Evidence codes: IEA electronic annotation

Associated genes (1):
- ATP6AP2 (ATPase H+ transporting accessory protein 2): implicated via orthology, IEA based on ATP6AP2 (Hsa)
